Organism: Homo sapiens
Source: Enrichr library Azimuth 2023
Set type: marker genes of a cell type
Resource: https://azimuth.hubmapconsortium.org/

Genes (9):
- AHSP (alpha hemoglobin stabilizing protein)
- ALAS2 (5'-aminolevulinate synthase 2)
- CA1 (carbonic anhydrase 1)
- HBD (hemoglobin subunit delta)
- IFIT1B (interferon induced protein with tetratricopeptide repeats 1B)
- SELENBP1 (selenium binding protein 1)
- SLC4A1 (solute carrier family 4 member 1 (Diego blood group))
- SNCA (synuclein alpha)
- TRIM58 (tripartite motif containing 58)

Set: PBMC-L3-Erythroid Cell
